# cardiolipin phospholipase D activity

Organism: Drosophila melanogaster
Source: Gene Ontology annotations
Aspect: molecular function
Evidence codes: IBA biological aspect of ancestor; IDA direct assay

Catalysis of the reaction: a cardiolipin + H2O = a 1,2-diacyl-sn-glycero-3-phospho-(1'-sn-glycerol) + a 1,2-diacyl-sn-glycero-3-phosphate + H(+).

Genes annotated directly (1):
- zuc (zucchini): enables, IDA PMID:21397848; IBA

Identifier: GO:0035755
Parent terms: is a D-type glycerophospholipase activity
